SB-734117
Homo sapiens, Probes & Drugs

Targets (15):
- CDC42BPA (CDC42 binding protein kinase alpha): inhibitor; biochemical pActivity 5.7
- CDC42BPB (CDC42 binding protein kinase beta): inhibitor; biochemical pActivity 6.0
- CDC7 (cell division cycle 7): inhibitor; biochemical pActivity 6.35
- CLK4 (CDC like kinase 4): inhibitor; biochemical pActivity 6.16
- GSK3A (glycogen synthase kinase 3 alpha): inhibitor; biochemical pActivity 7.04
- GSK3B (glycogen synthase kinase 3 beta): inhibitor; biochemical pActivity 7.08
- LATS1 (large tumor suppressor kinase 1): inhibitor; biochemical pActivity 7.01
- NQO1 (NAD(P)H quinone dehydrogenase 1): inhibitor; biochemical pActivity 5.73
- PKN1 (protein kinase N1): inhibitor; biochemical pActivity 6.01
- PKN2 (protein kinase N2): inhibitor; biochemical pActivity 7.05
- PKN3 (protein kinase N3): inhibitor; biochemical pActivity 5.8
- ROCK1 (Rho associated coiled-coil containing protein kinase 1): inhibitor; biochemical pActivity 5.95
- ROCK2 (Rho associated coiled-coil containing protein kinase 2): inhibitor; biochemical pActivity 6.22
- RPS6KA5 (ribosomal protein S6 kinase A5): inhibitor; biochemical pActivity 5.89
- RPS6KB1 (ribosomal protein S6 kinase B1): inhibitor; biochemical pActivity 6.94
